HMDB Metabolites of Enzymes
Organism: Homo sapiens
Source: Harmonizome
Biomolecular interactions between metabolites and proteins, such as processing enzymes, curated from literature

CYP3A4 (Flunisolide; A cyclic ketal that has formula C24H31FO6. (Chemical Entities of Biological Interest Ontology, CHEBI_5106))
HYI (Tartronate semialdehyde)
FMO1, FMO2, FMO3, FMO4, FMO5 (Trimethylamine; A tertiary amine that is ammonia in which each hydrogen atom is substituted by an methyl group. (Chemical Entities of Biological Interest Ontology, CHEBI_18139))
SLC15A1, SLC15A2 (Cefuroxime; A 3-(carbamoyloxymethyl)cephalosporin compound having a 7-(2Z)-2-(furan-2-yl)-2-(methoxyimino)acetamido side chain. (Chemical Entities of Biological Interest Ontology, CHEBI_3515))
APOH, CRLS1, LCLAT1 (CL(20:4(5Z,8Z,11Z,14Z)/20:4(5Z,8Z,11Z,14Z)/18:1(9Z)/18:1(9Z)))
MPST, TST, TSTD1, UMPS (Thiosulfate)
SLC6A2, SLC6A4 (Milnacipran)
CYP19A1, ESR1 (Chlorotrianisene)
CPS1 (Carglumic acid)
CYP2C9, DHODH (Atovaquone)
SLC15A1, SLC15A2, SLC22A11, SLC22A6, SLC22A7 (Cefotaxime; A cephalosporin compound having acetoxymethyl and [2-(2-amino-1,3-thiazol-4-yl)-2-(methoxyimino)acetyl]amino side groups. (Chemical Entities of Biological Interest Ontology, CHEBI_204928))
SEPHS1, SEPHS2, SEPSECS (Selenophosphate; A trivalent inorganic anion obtained by removal of all three protons from selenophosphoric acid. (Chemical Entities of Biological Interest Ontology, CHEBI_16144))
HPRT1, PNP, SLC29A2, XDH (Hypoxanthine; A purine nucleobase that consists of purine bearing an oxo substituent at position 6. (Chemical Entities of Biological Interest Ontology, CHEBI_17368))
ADRB2, PGD (Ritodrine)
AOC2, AOC3, GLDC, MAOA, MAOB (Methylamine; The simplest of the methylamines, consisting of ammonia bearing a single methyl substituent. (Chemical Entities of Biological Interest Ontology, CHEBI_16830))
CYP3A4, P2RY12 (Ticagrelor)
HAL, UROC1 (Urocanic acid; An alpha,beta-unsaturated monocarboxylic acid that is prop-2-enoic acid substituted by a 1H-imidazol-4-yl group at position 3. It is a metabolite of hidtidine. (Chemical Entities of Biological Interest Ontology, CHEBI_27248))
DIO1, DIO2, DIO3 (Thyroxine sulfate; An iodothyronine having iodo substituents in the 3-, 3'-, 5- and 5'-positions and a sulfate group attached to the phenol function. (Chemical Entities of Biological Interest Ontology, CHEBI_53508))
CHRM1 (Propantheline)
BCO1 (beta-Carotene-15,15'-epoxide; An epoxycarotenoid obtained by epoxidation across the 15,15'-double bond of beta-carotene. (Chemical Entities of Biological Interest Ontology, CHEBI_67227))
CACNA1A (Pregabalin)
HPRT1, TPMT, XDH (Azathioprine; A thiopurine that is 6-mercaptopurine in which the mercapto hydrogen is replaced by a 1-methyl-4-nitroimidazol-5-yl group. It is a prodrug for mercaptopurine and is used as an immunosuppressant, prescribed for the treatment of inflammatory conditions and after organ transplantation and also for treatment of Crohn's didease and MS. (Chemical Entities of Biological Interest Ontology, CHEBI_2948))
COASY, ENPP1, ENPP3 (Dephospho-CoA)
FGF1, IL3 (Amlexanox)
CYP2C19 (Phensuximide)
CHRM1, CHRM2, CHRM3, CHRM4, CHRM5, CYP3A4 (Solifenacin)
CYP2C9, CYP2D6, CYP3A4, HTR3A (Dolasetron)
CDIPT, CDS1, CDS2, PGS1 (CDP-DG(18:0/20:4(8Z,11Z,14Z,17Z)))
ENPP2 (LysoPE(0:0/22:2(13Z,16Z)))
DHFR (Trimetrexate)
